Phenotype: decreased bronchoconstrictive response
Species: Mus musculus
Database: Mouse Genome Informatics, Mammalian Phenotype annotations of single-gene genotypes
Description: reduction in the expected bronchoconstrictive response to provocation challenge with lipopolysaccharide, bradykinin, histamine or other antigen/allergen or agent, often measured by plethysmography
Identifier: MP:0012125
Synonyms: decreased bronchoconstriction response; reduced bronchoconstrictive response
Parent terms: is a decreased physiological sensitivity to xenobiotic; is a abnormal bronchoconstrictive response

Genes whose perturbation gives this phenotype (12):
- Parp12 (poly (ADP-ribose) polymerase family, member 12): Parp12<tm1.1(KOMP)Vlcg>/Parp12<tm1.1(KOMP)Vlcg>
- Nmral1 (NmrA-like family domain containing 1): Nmral1<tm1.1(KOMP)Vlcg>/Nmral1<tm1.1(KOMP)Vlcg>
- Taar6 (trace amine-associated receptor 6): Taar6<tm1.1(KOMP)Vlcg>/Taar6<tm1.1(KOMP)Vlcg>
- Chrm2 (cholinergic receptor, muscarinic 2, cardiac): Chrm2<tm1Jwe>/Chrm2<tm1Jwe> PMID:14645675
- Mpig6b (megakaryocyte and platelet inhibitory receptor G6b): Mpig6b<tm1.1(KOMP)Vlcg>/Mpig6b<tm1.1(KOMP)Vlcg>
- Myh11 (myosin, heavy polypeptide 11, smooth muscle): Myh11<tm1Peri>/Myh11<tm1Peri> PMID:12959948
- Pfn4 (profilin family, member 4): Pfn4<tm1b(KOMP)Wtsi>/Pfn4<tm1b(KOMP)Wtsi>
- Cdh26 (cadherin-like 26): Cdh26<tm1.1(KOMP)Vlcg>/Cdh26<tm1.1(KOMP)Vlcg>
- Chrm3 (cholinergic receptor, muscarinic 3, cardiac): Chrm3<tm1Jwe>/Chrm3<tm1Jwe> PMID:14645675
- Adam26a (ADAM metallopeptidase domain 26A): Adam26a<tm1.1(KOMP)Vlcg>/Adam26a<tm1.1(KOMP)Vlcg>
- Gpsm1 (G-protein signalling modulator 1 (AGS3-like, C. elegans)): Gpsm1<tm2b(KOMP)Wtsi>/Gpsm1<tm2b(KOMP)Wtsi>
- Thpo (thrombopoietin): Thpo<tm1.1(KOMP)Vlcg>/Thpo<tm1.1(KOMP)Vlcg>
